Transcription factor: ZSCAN1 (zinc finger and SCAN domain containing 1)
Species: Homo sapiens
Database: ChEA3 tissue library, muscle
Content: genes co-expressed with the factor in samples of this tissue

Co-expressed genes (300):
NKX2-5, GATA5, IRX4, PLPPR3, NKX2-6, PTH1R, SMAD6, C1QTNF4, DIPK1B, GGT2P, SLC30A3, MACROH2A2, GATA4, ADGRB2, PCDHB15, GGT3P, EFNB3, WFIKKN1, ISYNA1, COL18A1, BEX4, CLCNKA, TLE6, CCDC183, GAL3ST3,
AC008132.14, JPH3, IRX1, KNDC1, RADIL, CREM, DMRTC1B, PDE6B, GJA3, ZNF467, SPSB4, SPINT2, BAMBI, DOK4, IRX2, MCRIP2P1, PCDHA2, EPOR, NME4, ZSCAN18, GCK, NINL, QPRT, SMO, IGSF3,
OBSL1, PLD3, COQ8B, TMEM141, SLC22A17, MGAT3, PNMA3, APOE, PTH2, CENPVL3, SHC2, RHOT2, TRPC3, MIR1915HG, BMP2, ATP1A1, BIK, SREBF2, HAPLN4, CPXM1, SIX5, TM7SF2, LRFN1, REEP6, SORCS1,
FBN2, CACFD1, GPR143, CERS4, MDK, TMEM163, TMEFF1, AKAP8L, NRTN, EMILIN2, RBPMS2, CENPVL1, RP11-141O19.1, SOX12, ITM2C, ZMYM3, ERBB2, PCYT1B, FOXH1, CIB2, WDR86, ELFN1, NLGN3, NAA40, CPSF1,
LPAR2, MAGEF1, MAGED2, AMT, DKKL1, COL4A6, KIAA0319, EZR, PPP2R1A, OGDHL, USP11, TRH, DOC2GP, FXYD6, TSEN54, CRIP2, PCDHAC2, GGTLC3, LSR, VSTM2L, SLC25A39, NISCH, LRRN4, CYTH2, CLCNKB,
FAM201B, LIX1, EPHB3, ADGRL1, KCNH2, ID4, FGFR3, GABBR1, MYH6, LLGL2, ODAM, CDH3, KCNJ5, EXTL3, PAQR6, SALL2, EBF4, ZNF219, LGI2, PNKD, RIMS3, ZC4H2, SACK1H, HACD1, KIF26B,
PPP1R26, RND2, PHC1, AJM1, ASPG, BCRP3, CFC1, SMIM10L2A, KLHDC8B, CDC42BPG, ARTN, PRKCZ, CLDN6, TMEM185A, ATP6V1G2, PIGQ, ISOC1, MYCN, SYNGAP1, DDR1, WDR6, MYL7, PPP1R13B, FAM222A, MMP15,
PTPRD, BMP7, SLC25A6, STRN4, HOXB1, CIMAP3, HAND2, CTSV, TEAD2, TEAD3, SAMD10, GATA6, COL4A5, MYL9, MEX3A, MARCKSL1, KCTD15, MACROH2A1, FIGNL2, SHROOM2, ZNF428, TMC6, AQP10, RTN4RL1, PGAP6,
PPIC, PCDHB5, PBX2, LRRC4B, JUP, DMRTC1, SLC26A11, LINGO1, MYL4, NAT14, INTS6L, KEL, TGIF2, CYFIP2, PI4KAP2, FGF18, SORCS3, KLHL14, VANGL2, AKIRIN1, BEX3, PAK4, DMWD, SMIM1, ZCCHC3,
NPY5R, MATCAP1, TAFA4, COL2A1, SNRPN, FBH1, PCDHB10, LAPTM4B, TMEM259, CRISPLD1, FAM131C, ARID3A, ATP1B2, CASKIN1, KCNMB4, RNF44, NUDT16L1, TNNT2, CLGN, TMEM129, RHBDD2, TMEM179, GNAS, PRXL2B, NID2,
C20orf96, CRACR2B, BBLN, LLGL1, HMGN3, ARHGAP42, BRAT1, HCN4, TMEM125, BRSK1, PAFAH1B3, LRRTM1, SH3GL3, CADM4, PCDHA11, CGNL1, PCDHB2, CLDN9, PKP2, ADCK5, SEPTIN5, SSPOP, PDK1, DHRS13, UGT3A2,
EMID1, NDN, HAND1, APBB1, PFKP, TRIM24, FLOT2, CNTN5, RP11-578F21.10, SPPL3, RASL11B, ETV1, ZNF48, CBX4, SORD, ASIC4, MEIS3P2, CACNB2, TMEM200C, NIPSNAP1, NAALAD2, SEPTIN12, RRP7BP, BBS1, CMTM3
